PD230298
Homo sapiens, Probes & Drugs

Targets (4):
- PTPN11 (protein tyrosine phosphatase non-receptor type 11): biochemical pActivity 4.95
- PDE6D (phosphodiesterase 6D): biochemical pActivity 6.26
- RORC (RAR related orphan receptor C): biochemical pActivity 6.85
- ALDH1A1 (aldehyde dehydrogenase 1 family member A1): biochemical pActivity 5.6
